Relations of Homo sapiens NINJ1 in MSigDB transcription factor motif sets, through Pathway Commons

NINJ1 has its expression controlled by CREB1; E4F1.